Gene set: fusiform gyrus, left, bank of cos
Species: Homo sapiens
Database: Harmonizome dataset Allen Brain Atlas Adult Human Brain Tissue Gene Expression Profiles
Set type: tissue
Association: gene-tissue associations by differential expression of gene across tissues
Measurement: gene expression by microarray

High expression (165):
IFT25 GNMT GLP2R AZIN1 SEMA4A TSPOAP1 FLJ45248 CGREF1 SLC39A4 BATF3 C2orf69 C8orf44 NOL9 PRPH2 FOXRED2 RILPL2 COG1 NPTX2 ARMC10 PSMG3-AS1 EXD1 EPB41L4B SLC25A18 DNAL4 LRRC57
RCVRN FGL1 LOC653513 LIPH PLEKHA2 ARMC10P1 ENO1 TUBB2A OXCT1 LOC100129291 NDUFC2 SFTA1P SNAPC5 GOT1L1 STIM1 GRB2 CCL28 ACTG1 TIMM10 DYDC2 STMN3 ARHGEF28 RBBP7 GAR1 ERLEC1P1
ARL4A PTPRF MAPT AHR LOC644563 RAD1 S100A9 FBLN2 ARL9 NECAB2 C1QTNF9B PSORS1C1 WNT10B MAPK3 DNAJC7 KCTD4 PID1 MYO16 AGAP1 FTH1 GPR160 PRKAA2 LANCL2 NPPA CCDC196
AHRR CMTM1 EDARADD SP8 SYTL2 HIF3A OGG1 BCR COPS8 OAZ1 HTR1A C5orf34 C9orf40 EIPR1 GPNMB GSTM5 GPT2 NEDD4L GOLGA6L1 CORO1A SGSM2 TRIML2 ARL10 ATP2B4 TMSB10
OAF ARPC4 CENPF ATP5MC1P5 ACO2 SIN3B B4GALT5 TAF7L PTER TEK NCAM2 ELFN2 ST6GALNAC6 TYW5 MGP KIF21B CD244 MED16 GSTO2 PRPS1 YPEL1 SH2B3 IL6 RAB27B EFCAB5
ZC3H15 SAT1 COA3 BRMS1L OAZ2 KIAA1191 SRR VTI1B KLK5 GTF3C6 TMEM200A LINC02880 TG TRAPPC2L SSTR1 NPTXR LINC00260 AGAP3 ANKRD20A11P HOPX PTPN9 MYRIP GYPB MSX1 TMED9
LOC644189 ADGRV1 PRKCD SLC25A26 PTPRA KIF1A SLBP PGA3 ARPP19 EMX2OS GALNT11 SLC22A9 TBC1D13 KLF10 TMEM130

Low expression (402):
TIMM13 MRPL50 ASPSCR1 ANKRD53 PMS2P2 C6orf47 LOC100132977 DPRX MUSK GGT1 CTRC SCT SYCP1 SERPINB9 TAS2R50 MCHR2-AS1 CCDC78 NAPSB FGF8 KCNK15 MMP11 UTP23 PRR22 C4orf33 LOC388692
MTRR KRTAP12-3 TBATA LINC00482 RPL13AP17 SEBOX CCR10 LRRC45 USP45 C20orf144 TMPRSS2 CLDN9 CCDC174 ZFHX2 PLAUR ITGAL HSPB2 DLL4 TPP2 UTF1 RAD51 SMAGP ZBTB12 CD8B PRR21
SPATA25 TRPT1 MAP3K3 SP6 FAM222A-AS1 TAS2R46 LINC01144 TTC12 EIF3B LINC00467 TRABD ZSWIM8 FAM238B ZNF805 NRG1 AOC1 GPR157 UBXN7 OR6M1 TRMT10A MRGPRE POU2F3 IGF2-AS CXCR3 PLA2G2D
RBPJL FBXO24 H1-0 PPCDC PKP1 RXFP3 FREY1 LTB4R2 GSTA3 SCN4A DEFB4A WDR75 HSBP1L1 SERPINB9P1 SKAP1 POM121L4P LOC441455 ANKMY1 ZNF333 NAPSA DOK3 HTR3C H3C4 TAS2R43 F2R
OBP2B ADAMTSL4-AS1 NPFFR1 TTTY13 LOC729173 TROAP CBARP TAP2 AZU1 HGC6.3 GPHA2 MCRIP2 GZMH UBE2DNL ZNF275 SLC6A6 LPIN3 TMEM174 DISP1 REEP4 PAX5 ADORA3 VGLL2 HSPB9 IL2RB
TTLL2 S1PR2 ONECUT3 FLJ36848 NFKBIZ TAT RECQL GAS6 TOB1 MYADML ZNF703 DEFB104A JARID2 RCC2 LOC401480 ZNF446 CCDC69 CSF1 ALPP G0S2 DKFZP434F142 WDR53 CCDC134 CLDN19 WDR38
SYT2 SPRR1A ABHD11 KRT38 GATA1 POLR1G SOX18 AMDHD1 ANO7 SLC1A5 THAP10 IGFALS ARSD KCNJ14 RPH3AL KBTBD13 TAS2R30 LEMD2 PRSS27 CCL21 H3C7 FRMD1 EPM2A PHETA2 PRICKLE3
MUC3A UCN2 QSOX1 TBCEL LRRC10 C19orf38 SNAI1 C1orf210 CALHM3 RORC NOC4L ASIC3 PROSER2 PPY LOC100288560 SORBS3 NUDT8 GIPR ZNF569 UGT2B10 C16orf82 TAF1 MUC12 SLC34A1 OXT
FCAMR MC1R DEFB132 CIMAP1C KRTAP10-7 TZMP1 MAP2K7 ZNF37A ZNF620 TSPAN10 ZNF672 ZNF570 UBE4A LRRC49 MTNR1A RBKS MEIS3P1 SCGB2B2 RSPH6A LLGL2 THOC6 ERMP1 VWA7 FAM120C AGXT
SLC25A47 CYP4B1 GPR32 NPY4R PIGT SLC16A3 KRT15 ITPRIPL1 TAS2R19 DDX6 TMPRSS11E CSH1 RNPS1P1 SPATA31J1 CCR9 LENG9 ADAMTSL5 HOXD8 LYAR MCM3AP-AS1 GSTA5 OTOP2 FAM3B CDR1 CD14
MIER3 ZNF474 C1orf174 C11orf21 PITX3 KCNK9 LINC00304 C16orf86 NDUFS7 ACKR2 LMOD2 P2RX3 FAM234A TRIM13 LYL1 MROH6 LOC392264 PYY HCG22 CABP4 FBN3 CYP24A1 EMILIN3 MTG1 ASTN2
TOM1 CRYBA2 ZNF252P PARP10 FOXN1 LY6G6C BMF ARHGEF5 TAS2R31 TAF3 ZNF264 GZMM PMFBP1 RCAN1 KRTAP5-2 CREBRF SNHG1 PRR35 MID2 DACT2 LILRA6 GGT3P XYLT2 CYP3A43 PRLH
H3C2 HCAR3 COX17 GJA8 KRTAP10-12 LCE1F PGF NCCRP1 AIG1 SSX5 TRIOBP BIRC6 PIGC MRPS26 SP3 LEPROTL1 PI3 SPAG4 NPPB ESRRB OR2AG2 TAS2R1 FAM163A GHRHR ADAMTSL4
PCDHB1 ZNF621 ZBTB1 HAGLR CEACAM16 IL9R ALOXE3 LBX2 KLK2 ZNHIT2 LOC390760 GFRA3 FSCN2 PMEL H2AB2 CYP4A11 FLJ23867 ADGRD2 ZNF718 KCNH6 BIN3-IT1 TTC24 ELMO3 SPOUT1 NTN1
SCGB1C1 DGKQ RIPPLY3 CLDN3 AADACL3 VESTAR LOC100132062 HYAL1 CEBPZ RNASE13 UNCX SYNPO2L ST14 LY6S-AS1 MRPL42 SLC67A2 RNF151 REM2 NUP35 UGGT1 AURKB COTL1 TTBK2 TGFBR1 C2CD4A
CLCNKB TMIGD2 CTRL SCARF1 FERMT3 APOA4 WFDC10A FAM43A ACP4 CPXM2 PANX3 BICRA ZNF394 ZNF565 SPATA31G1 OXLD1 TTLL8 OSR2 GUCA2A MEGF6 OGDHL SLC37A2 H1-7 SEMA4G FOXE3
TRPV5 FZD10
